# ZBTB42 (zinc finger and BTB domain containing 42)

Organism: Homo sapiens
Source: ChEA3 tissue library, lymphatic
Content: genes co-expressed with the factor in samples of this tissue

Co-expressed genes (300):
MYO6, SPTBN2, LRRC8E, WNK3, ARFGEF3, KDF1, FHIP1A, CMTM4, NALF2, PDE10A, SHTN1, MAP7, PLA2G12A, GLB1L2, PEX11A, PALS1, NME5, RAB26, C1orf210, AP1M2, PMCHL2, FOXA1, GPRIN2, CLBA1, CTB-16J4.1,
OR13K1P, CLDN7, ARHGEF26, OR8D1, RP11-137L10.5, GABRB3, WSB2, RP11-439M15.1, ZNF519P3, AMACR, RP11-419C19.3, AC142525.1, RP11-20I6.1, TLCD4, CPLANE2, RBBP8NL, RP11-744O11.2, MAGEA3, AC133551.1, GAGE12F, GAGE12G, CARS1P2, RP11-498E11.2, POTEI, TP53TG3F,
TMEFF2, MAGEA12, GTF2IP3, VCY, VCY1B, IGHV1OR15-6, EPB41L4B, MAGEA2, OR8F1P, CSPG5, RP11-419C19.1, RP11-566K19.11, CYB561, ARHGEF34P, AC009237.2, HMGN1P12, ZNF519P2, RP11-476J6.1, BNIP3P39, OR10D3, CTA-444M12.3, RGS9BP, MAOA, TMEM125, CDK19,
RP11-341B24.3, STEAP2, EFL1P2, CDC42BPG, OCLN, GPR158, USP24P1, SNX18P12, RP11-810K23.9, PPP3CA, PPFIA2, RP11-429A20.2, HTR2C, KRABD2, GAGE13, HACD3, OR52E7P, KRTCAP3, USP54, EPHA6, EEF1B2P8, RP11-810K23.10, NUDT12, STEAP1, VDAC2P1,
NF1P2, OR8B1P, AC145141.1, ISCA1P4, CTC-461H2.2, ZSCAN31, SETD7, CANT1, NF1P9, CDS1, RP11-566K19.8, CFAP263, MME, PKP3, MAGEA6, RP11-548K12.3, PMS2, OTUD7B, ENDOD1, CH17-38B12.4, RLN1, PCDHGA4, ZNF214, PHKA1, IL1RAPL1,
ZBBX, SYT4, RP11-1J11.1, LAMA3, CLCN3, WDR88, TMEM52, CLDN12, ADGRG6, HLCS, GRK1, OR8D2, RPGRIP1L, GTF3C1, RP11-928F19.3, FAAH, FAN1, RP11-629O19.1, OR7E96P, CREB3L4, NF1P1, DNASE2B, RAB6C, PYCR1, HOXB13,
PATE3, RNF225, NBEAP1, GRHL2, PHF2P2, PEX7, RAC3, OR8B9P, OR8B4, KB-1562D12.3, SNX18P2, CYP2C58P, CYP4F27P, HOOK1, OR11J2P, LDHAL6EP, RPL7P39, SACK1A, RNF224, CYP4F30P, NKX3-1, GAGE1, SYCE3, RP11-268G12.2, RP11-15B17.2,
ACACA, RP11-241F15.3, ARHGAP42P1, CDRT15P10, MOGAT2, RP11-846F4.10, BCAP31P1, AR, RPL12P20, ONECUT2, SOCS7, DSG2, CARTPT, RP11-285M22.2, CSAG1, TBX3, PCDHGB1, RPS26P5, DSEL, RP11-478B11.2, RP11-299A16.1, LMAN1, COBL, RP11-500K19.2, LUZP2,
CYP2C19, GOLPH3, COX7B2, PLEKHB1, RP11-32B5.2, OR52Q1P, C10orf62, GTF2IRD2P1, JPT2, XPOT, PRRG4, RP5-1046G13.2, FOCAD, RP4-569D19.5, PRKD1, RP11-497H16.8, MIA3, AC018865.11, STX19, CTC-830E23.1, PEX10, CHEK2P2, RP11-1081M5.3, RP11-346C16.6, AC124312.1,
FOXD4L5, RP11-613M10.9, DSC2, MAGEA2B, SLC4A4, EPRS1, TTC6, LRBA, CSAG4, OR8X1P, SP9, SAMD13, CLGN, ARHGAP42P2, TCAIM, TBL1XR1, USP33, KLHL1, FXYD3, OR11J5P, FBXL17, AHCYP8, CDH26, C1orf116, PCDHGB5,
YIPF2, DEFB126, TMC4, RP11-400G3.3, OR7E91P, RP11-241F15.10, EARS2, WNT6, HMGCS1, FGF22, MKRN2OS, PGM3, RASEF, AC018865.5, RANBP3L, RP1-206D15.5, FNBP1L, TSSK3, HSPA8P13, NRSN1, GTF2H2B, RP11-512G4.1, COX7A2P1, CLDN8, SSX2IP,
IDH1, KRT8, AKAP8P1, RP11-140C18.2, RDH11, HOXC13, MESP1, NCAM2, TCAF1, TLCD5, OR1AA1P, USP43, OR52E4, IBTK, MAGI3, RP5-828K20.1, RP11-1084J3.3, RNF182, RP11-1315F8.2, PLPP6, WI2-2118C23.2, C9orf152, KLK4, FUT9, CHRNA2
